# Goiter

Organism: Homo sapiens
Source: Enrichr library Jensen DISEASES
Set type: genes associated with a disease
Resource: http://diseases.jensenlab.org/

Genes (24):
- SLC5A5 (solute carrier family 5 member 5)
- TSHR (thyroid stimulating hormone receptor)
- FOXI1 (forkhead box I1)
- TXNRD2 (thioredoxin reductase 2)
- FOXE1 (forkhead box E1)
- PTH (parathyroid hormone)
- DUOX2 (dual oxidase 2)
- THRB (thyroid hormone receptor beta)
- SLC26A4 (solute carrier family 26 member 4)
- IYD (iodotyrosine deiodinase)
- THRA (thyroid hormone receptor alpha)
- PAX8 (paired box 8)
- LGALS3 (galectin 3)
- IGF1 (insulin like growth factor 1)
- TRH (thyrotropin releasing hormone)
- DICER1 (dicer 1, ribonuclease III)
- NKX2-1 (NK2 homeobox 1)
- RET (ret proto-oncogene)
- TSHB (thyroid stimulating hormone subunit beta)
- DUOXA2 (dual oxidase maturation factor 2)
- CALCA (calcitonin related polypeptide alpha)
- TG (thyroglobulin)
- SERPINA7 (serpin family A member 7)
- TPO (thyroid peroxidase)
